# very-long-chain 3-oxoacyl-CoA reductase activity

Organism: Macaca mulatta
Source: Gene Ontology annotations
Aspect: molecular function
Evidence codes: IEA electronic annotation

Catalysis of the reaction: a very-long-chain (3R)-3-hydroxyacyl-CoA + NADP+ = a very-long-chain 3-oxoacyl-CoA + H+ + NADPH. This reaction is the second (reduction) step of the four-step fatty acid elongation cycle in the endoplasmic reticulum that extends fatty acids of C-16 or longer with an additional 2-C unit.

Genes annotated directly (1):
- HSD17B12 (hydroxysteroid 17-beta dehydrogenase 12): enables, IEA

Identifier: GO:0141040
Parent terms: is a oxidoreductase activity, acting on the CH-OH group of donors, NAD or NADP as acceptor
